Organism: Mus musculus
Source: miEAA, GO Annotations indirect mature

microRNAs (10):
- mmu-miR-1192
- mmu-miR-1195
- mmu-miR-21a-5p
- mmu-miR-3065-5p
- mmu-miR-3082-5p
- mmu-miR-3089-5p
- mmu-miR-495-3p
- mmu-miR-668-3p
- mmu-miR-713
- mmu-miR-759

microRNA set: erythrophore differentiation (GO:0048773)
